Cell type: T cell, Peripheral blood, Hepatocellular Cancer
Species: Homo sapiens
Database: CellMarker 2.0
Cell Ontology: CL:0000084
Papers: Immune activation underlies a sustained clinical response to Yttrium-90 radioembolisation in hepatocellular carcinoma. Gut 2019 (PMID 29440463)
Tissue: Peripheral blood
Condition: Hepatocellular Cancer

Marker genes (2):
- CXCR6 (C-X-C motif chemokine receptor 6): experiment (PMID 29440463)
- CCR5 (C-C motif chemokine receptor 5): experiment (PMID 29440463)
